oxidoreductase activity, acting on the aldehyde or oxo group of donors, disulfide as acceptor
Saccharomyces cerevisiae S288C, Gene Ontology annotations

Catalysis of an oxidation-reduction (redox) reaction in which an aldehyde or ketone (oxo) group acts as a hydrogen or electron donor and reduces a disulfide.

Identifier: GO:0016624
Synonyms: oxidoreductase activity, acting on the aldehyde or oxo group of donors, disulphide as acceptor
Parent terms: is a oxidoreductase activity, acting on the aldehyde or oxo group of donors
Child terms with annotated genes: oxoglutarate dehydrogenase (succinyl-transferring) activity (4); pyruvate dehydrogenase (acetyl-transferring) activity (2)
Aspect: molecular function
Evidence codes: IEA electronic annotation

Genes annotated directly (2):
- KGD1 (alpha-ketoglutarate dehydrogenase KGD1): enables, IEA
- PDA1 (pyruvate dehydrogenase (acetyl-transferring) subunit E1 alpha): enables, IEA

Further genes annotated to more specific terms (4):
LPD1 PDB1 KGD4 KGD2
